# Restrictive cardiomyopathy

Organism: Homo sapiens
Source: Human Phenotype Ontology gene annotations

Restrictive left ventricular physiology is characterized by a pattern of ventricular filling in which increased stiffness of the myocardium causes ventricular pressure to rise precipitously with only small increases in volume, defined as restrictive ventricular physiology in the presence of normal or reduced diastolic volumes (of one or both ventricles), normal or reduced systolic volumes, and normal ventricular wall thickness.

Genes with this phenotype in their diseases (24):
- ABCC6 (ATP binding cassette subfamily C member 6): autosomal recessive inherited pseudoxanthoma elasticum (OMIM:264800, very rare); Pseudoxanthoma elasticum (ORPHA:758, occasional)
- ACTC1 (actin alpha cardiac muscle 1): dilated cardiomyopathy 1R (OMIM:613424, occasional)
- ANK1 (ankyrin 1): Hereditary spherocytosis (ORPHA:822, occasional)
- BAG3 (BAG cochaperone 3): myofibrillar myopathy 6 (OMIM:612954, 2/3)
- CENPE (centromere protein E): microcephaly 13, primary, autosomal recessive (OMIM:616051, 1/2)
- DES (desmin): myofibrillar myopathy 1 (OMIM:601419, 1/7)
- ENPP1 (ectonucleotide pyrophosphatase/phosphodiesterase 1): Pseudoxanthoma elasticum (ORPHA:758, occasional)
- EPB42 (erythrocyte membrane protein band 4.2): Hereditary spherocytosis (ORPHA:822, occasional)
- FLNA (filamin A): Terminal osseous dysplasia-pigmentary defects syndrome (ORPHA:88630, very rare)
- KIF20A (kinesin family member 20A): cardiomyopathy, familial restrictive, 6 (OMIM:619433, 2/2)
- MCM10 (minichromosome maintenance 10 replication initiation factor): immunodeficiency 80 with or without congenital cardiomyopathy (OMIM:619313, 3/3)
- MYL2 (myosin light chain 2): myopathy, myofibrillar, 12, infantile-onset, with cardiomyopathy (OMIM:619424, 2/13)
- MYL3 (myosin light chain 3): hypertrophic cardiomyopathy 8 (OMIM:608751)
- PDGFRA (platelet derived growth factor receptor alpha): hypereosinophilic syndrome (OMIM:607685)
- PIGT (phosphatidylinositol glycan anchor biosynthesis class T): multiple congenital anomalies-hypotonia-seizures syndrome 3 (OMIM:615398); Intellectual disability-seizures-hypophosphatasia-ophthalmic-skeletal anomalies syndrome (ORPHA:369837, occasional)
- SLC4A1 (solute carrier family 4 member 1 (Diego blood group)): Hereditary spherocytosis (ORPHA:822, occasional)
- SPTA1 (spectrin alpha, erythrocytic 1): Hereditary spherocytosis (ORPHA:822, occasional)
- SPTB (spectrin beta, erythrocytic): Hereditary spherocytosis (ORPHA:822, occasional)
- TNNI3 (troponin I3, cardiac type): cardiomyopathy, familial restrictive, 1 (OMIM:115210)
- TNNT2 (troponin T2, cardiac type): cardiomyopathy, familial restrictive, 3 (OMIM:612422, 1/1)
- TRIM63 (tripartite motif containing 63): hypertrophic cardiomyopathy 31 (OMIM:621270, 2/21)
- TTR (transthyretin): ATTRV122I amyloidosis (ORPHA:85451, frequent)
- XYLT1 (xylosyltransferase 1): autosomal recessive inherited pseudoxanthoma elasticum (OMIM:264800, very rare)
- XYLT2 (xylosyltransferase 2): autosomal recessive inherited pseudoxanthoma elasticum (OMIM:264800, very rare)

Identifier: HP:0001723
Parent terms: is a Cardiomyopathy
